Organism: Mus musculus
Source: Gene Ontology annotations
Aspect: biological process
Evidence codes: IMP mutant phenotype

Genes annotated directly (1):
- Lrp2 (low density lipoprotein receptor-related protein 2): acts upstream of or within, IMP PMID:10052453

Further genes annotated to more specific terms (35):
Cyp26c1, Rgn, Slc19a2, Rfk, Ubiad1, Pdxp, Vkorc1, Gulo, Cyp3a13, Alpl, Thtpa, Cbr1b, Cyp26a1, Cyp24a1, Cyp27b1, Mthfsl, Cyp2r1, Slc25a19, Cyp26b1, Cyp2w1, Cyp27a1, Slc19a3, Plpbp, Ces1e, Gsto1,
Pnpo, Fgf23, Cbr1, Cbr3, Akr1a1, Pltp, Tpk1, Cubn, Pdxk, Cyp4f15

GO term: vitamin metabolic process
The chemical reactions and pathways involving vitamins. Vitamin is a general term for a number of unrelated organic substances that occur in many foods in small amounts and that are necessary in trace amounts for the normal metabolic functioning of the body. Vitamins may be water-soluble or fat-soluble and usually serve as components of coenzyme systems.
Identifier: GO:0006766
Synonyms: vitamin metabolism
Parent terms: is a small molecule metabolic process
Child terms with annotated genes: vitamin biosynthetic process (21); vitamin catabolic process (14); vitamin B6 metabolic process (5)
